GO term: base-excision repair, AP site formation via deaminated base removal
Species: Sus scrofa
Database: Gene Ontology annotations
Description: A base-excision repair, AP site formation process occurring via excision of a deaminated base.
Identifier: GO:0097510
Parent terms: is a base-excision repair, AP site formation
Aspect: biological process
Evidence codes: IBA biological aspect of ancestor; IEA electronic annotation

Genes annotated directly (1):
- UNG (uracil DNA glycosylase): involved in, IBA; IEA
